GO term: malate-aspartate shuttle
Species: Gallus gallus
Database: Gene Ontology annotations
Description: The process of transferring reducing equivalents from NADH in the cytosol to the mitochondria via malate. Cytosolic aspartate aminotransferase converts aspartate to oxaloacetate, and cytosolic malate dehydrogenase uses NADH to convert oxaloacetate to malate in the cytosol; the malate-alpha-ketoglutarate carrier then transports the malate into the mitochondria where mitochondrial malate dehydrogenase uses NAD to convert malate back to oxaloacetate; the electrons on the reduced NADH are then available for use in the electron transport chain; mitochondrial aspartate aminotransferase converts oxaloacetate to aspartate, and the glutamate-aspartate carrier transports the aspartate back to the cytosol to complete the cycle.
Identifier: GO:0043490
Synonyms: malate aspartate shuttle; malate/aspartate shuttle; malate:aspartate shuttle
Parent terms: is a NAD+ metabolic process
Aspect: biological process
Evidence codes: IBA biological aspect of ancestor; IEA electronic annotation

Genes annotated directly (2):
- SLC25A12 (solute carrier family 25 member 12): involved in, IBA; IEA
- SLC25A22 (solute carrier family 25 member 22): involved in, IBA

Genes annotated directly: involved in, IEA (4):
GOT2, SLC25A13, GOT1, MDH2
